Increased overbite
Homo sapiens, Human Phenotype Ontology gene annotations

Maxillary teeth cover the mandibular teeth when biting to an increased degree. The feature is defined as a vertical overlap of the maxillary incisors over the mandibular incisors that exceeds 2 mm.

Identifier: HP:0011094
Synonyms: Increased overlap of upper and lower incisors; Overbite; Supraocclusion
Parent terms: is a Tooth malposition

Genes with this phenotype in their diseases (16):
- PPP2R5C (protein phosphatase 2 regulatory subunit B'gamma): Houge-Janssens syndrome 4 (OMIM:621185, 1/24)
- EYA1 (EYA transcriptional coactivator and phosphatase 1): branchiootorenal syndrome 1 (OMIM:113650)
- EP300 (EP300 lysine acetyltransferase): Rubinstein-Taybi syndrome due to EP300 haploinsufficiency (OMIM:613684)
- MYMX (myomixer, myoblast fusion factor): Carey-Fineman-Ziter syndrome 2 (OMIM:619941, 2/2)
- SPART (spartin): Autosomal recessive spastic paraplegia type 20 (ORPHA:101000, frequent)
- GTF3C3 (general transcription factor IIIC subunit 3): neurodevelopmental disorder with dysmorphic facies, brain anomalies, and seizures (OMIM:621201, 1/12)
- TAF4 (TATA-box binding protein associated factor 4): intellectual developmental disorder, autosomal dominant 73 (OMIM:620450, 1/1)
- PRR12 (proline rich 12): neuroocular syndrome 1 (OMIM:619539, 1/3)
- ITPR1 (inositol 1,4,5-trisphosphate receptor type 1): spinocerebellar ataxia type 29 (OMIM:117360, 1/1)
- RIC1 (RIC1 partner of RAB6A GEF complex): Catifa syndrome (OMIM:618761, 2/8)
- GRB10 (growth factor receptor bound protein 10): Silver-Russell syndrome due to maternal uniparental disomy of chromosome 7 (ORPHA:96182, occasional)
- ALKBH8 (alkB homolog 8, tRNA methyltransferase): intellectual developmental disorder, autosomal recessive 71 (OMIM:618504, 1/7)
- HIVEP2 (HIVEP zinc finger 2): intellectual developmental disorder, autosomal dominant 43 (OMIM:616977, 1/3)
- SEL1L (SEL1L adaptor subunit of SYVN1 ubiquitin ligase): progressive ataxia absent speech neurodevelopmental disorder with poor growth and dysmorphic facies (OMIM:621067, 1/3)
- NSD1 (nuclear receptor binding SET domain protein 1): Sotos syndrome (OMIM:117550, 3/8)
- SIX1 (SIX homeobox 1): branchiootorenal syndrome 1 (OMIM:113650)
